# abnormal alpha-beta intraepithelial T cell morphology

Organism: Mus musculus
Source: Mouse Genome Informatics, Mammalian Phenotype annotations of single-gene genotypes

any structural anomaly of an alpha-beta T cell present in columnar epithelia such as in the gastrointestinal tract; intraepithelial T cells often have distinct developmental pathways and activation requirements

Genes whose perturbation gives this phenotype (6):
- Ccr6 (C-C motif chemokine receptor 6): Ccr6<tm1(EGFP)Irw>/Ccr6<tm1(EGFP)Irw> PMID:12928364
- Cd247 (CD247 antigen): Cd247<tm1Tks>/Cd247<tm1Tks> PMID:8223445
- Il2rg (interleukin 2 receptor, gamma chain): Il2rg<tm1Cgn>/Il2rg<tm1Cgn> PMID:7831294; Il2rg<tm1Cgn>/Y PMID:7831294
- Mirc14: Mirc14<tm1.1Ankr>/Mirc14<tm1.1Ankr> PMID:23589855
- Lck (lck proto-oncogene, Src family tyrosine kinase): Lck<tm1Mak>/Lck<tm1Mak> PMID:9045930
- Tnf (tumor necrosis factor): Tnf<tm2Gkl>/Tnf<+> PMID:18439426

Further genes annotated to more specific terms (7):
Abcb1a, Il2, Ighm, Pigr, Rorc, Btnl1, Ptprc

Identifier: MP:0008399
Synonyms: abnormal alpha-beta intraepithelial T lymphocyte morphology; abnormal alpha-beta intraepithelial T-cell morphology; abnormal alpha-beta intraepithelial T-lymphocyte morphology
Parent terms: is a abnormal effector T cell morphology; is a abnormal intraepithelial T cell morphology; is a abnormal alpha-beta T cell morphology
Child terms with annotated genes: abnormal CD4-positive, alpha-beta intraepithelial T cell morphology (3); abnormal CD8-positive, alpha-beta intraepithelial T cell morphology (7)
